Organism: Homo sapiens
Source: Harmonizome dataset PFOCR Pathway Figure Associations 2024
Set type: pathway
Association: protein-pathway associations extracted from figures in published literature
Measurement: association by literature curation

Genes (13):
- IRF5 (interferon regulatory factor 5)
- IL1A (interleukin 1 alpha)
- IL1B (interleukin 1 beta)
- IL6 (interleukin 6)
- MKKS (MKKS centrosomal shuttling protein)
- TRAF6 (TNF receptor associated factor 6)
- TLR4 (toll like receptor 4)
- TLR3 (toll like receptor 3)
- TLR9 (toll like receptor 9)
- TLR2 (toll like receptor 2)
- TLR7 (toll like receptor 7)
- IRF3 (interferon regulatory factor 3)
- TRAF3 (TNF receptor associated factor 3)

Gene set: PMC3186011__F1
Cell surface and endosomal recognition of viruses by Toll-like receptors (TLRs) (Pathway Figure Optical Character Recognition, )
Study: PMC3186011
Link: https://pfocr.wikipathways.org/figures/PMC3186011__F1.html
